Organism: Drosophila melanogaster
Source: Alliance of Genome Resources disease annotations
Evidence codes: IEA electronic annotation

Associated genes (1):
- unc-13-4A (unc-13-4A): implicated via orthology, IEA based on UNC13D (Hsa); IEA based on UNC13D (Hsa), Unc13d (Mmu)

Disease: familial hemophagocytic lymphohistiocytosis 3
A hemophagocytic lymphohistiocytosis that has material basis in a mutation of the UNC13D gene on chromosome 17q25.1.
Identifier: DOID:0110923
Synonyms: FHL3; HLH3; HPLH3; UNC13D-RELATED CONDITION
Parent terms: is a autosomal recessive disease; is a Familial Hemophagocytic Lymphohistiocytoses
